Gene list: positive regulation of macrophage migration
Species: Homo sapiens
Database: Harmonizome dataset GO Biological Process Annotations 2025
Link: http://amigo.geneontology.org/amigo/term/GO:1905523
Set type: biological process
Association: gene-biological process associations from curated gene annotations
Measurement: association by literature curation

Genes (21):
AKIRIN1, CCL2, CCL3, CCL5, CMKLR1, CSF1, CSF1R, CX3CL1, CXCL17, IL34, MAPK1, MAPK3, MDK, MSTN, P2RX4, P2RY12, PTK2, RARRES2, RTN4, THBS1, TREM2
